GO term: L-isoleucine import across plasma membrane
Species: Homo sapiens
Database: Gene Ontology annotations
Description: The directed movement of L-isoleucine from outside of a cell, across the plasma membrane and into the cytosol.
Identifier: GO:1903806
Synonyms: L-isoleucine import into cell
Parent terms: is a amino acid import across plasma membrane; is a L-alpha-amino acid transmembrane transport; is a isoleucine transmembrane transport
Aspect: biological process
Evidence codes: ISS sequence or structural similarity

Genes annotated directly (1):
- SLC6A20 (solute carrier family 6 member 20): involved in, ISS (has target start location external side of plasma membrane; has target end location cytoplasmic side of plasma membrane) PMID:16234310
